Organism: Homo sapiens
Source: miEAA, miRBase Chromosomes mature

microRNAs (139):
hsa-miR-551b-3p hsa-miR-4793-5p hsa-miR-548ab hsa-miR-548i hsa-miR-3919 hsa-miR-16-2-3p hsa-miR-4795-3p hsa-miR-1224-3p hsa-miR-138-5p hsa-miR-4788 hsa-miR-3714 hsa-miR-6822-3p hsa-miR-3137 hsa-miR-6890-5p hsa-miR-3921 hsa-miR-425-5p hsa-miR-711 hsa-miR-885-5p hsa-miR-28-3p hsa-miR-6829-5p hsa-miR-191-5p hsa-miR-3135a hsa-miR-4797-3p hsa-miR-6828-3p hsa-miR-26a-5p
hsa-miR-4787-3p hsa-miR-135a-3p hsa-miR-5688 hsa-miR-1224-5p hsa-miR-548aq-3p hsa-miR-922 hsa-miR-4789-3p hsa-miR-6829-3p hsa-miR-6824-5p hsa-miR-548ay-5p hsa-miR-1263 hsa-miR-569 hsa-miR-4273 hsa-miR-4790-5p hsa-miR-6824-3p hsa-miR-5704 hsa-miR-4443 hsa-miR-7976 hsa-miR-135a-5p hsa-miR-4793-3p hsa-miR-15b-5p hsa-miR-4446-5p hsa-miR-12124 hsa-miR-5682 hsa-miR-5186
hsa-miR-551b-5p hsa-miR-6823-5p hsa-miR-4271 hsa-miR-570-3p hsa-miR-4796-5p hsa-miR-548bb-3p hsa-miR-5787 hsa-miR-548aq-5p hsa-miR-466 hsa-miR-2115-3p hsa-miR-5588-5p hsa-miR-4445-3p hsa-miR-1284 hsa-miR-6827-3p hsa-miR-1324 hsa-miR-4447 hsa-miR-6083 hsa-miR-5588-3p hsa-let-7g-3p hsa-miR-1248 hsa-miR-4446-3p hsa-miR-4445-5p hsa-miR-4442 hsa-miR-6826-5p hsa-let-7g-5p
hsa-miR-6872-5p hsa-miR-4796-3p hsa-miR-128-3p hsa-miR-2115-5p hsa-miR-4444 hsa-miR-5002-3p hsa-miR-5092 hsa-miR-3134 hsa-miR-4789-5p hsa-miR-16-5p hsa-miR-191-3p hsa-miR-564 hsa-miR-198 hsa-miR-378b hsa-miR-26a-1-3p hsa-miR-6890-3p hsa-miR-3136-5p hsa-miR-1226-5p hsa-miR-7110-5p hsa-miR-6825-3p hsa-miR-4787-5p hsa-miR-4448 hsa-miR-3923 hsa-miR-944 hsa-miR-4791
hsa-miR-3938 hsa-miR-9900 hsa-miR-563 hsa-miR-885-3p hsa-miR-5193 hsa-miR-28-5p hsa-miR-6827-5p hsa-miR-7977 hsa-miR-6529-3p hsa-miR-15b-3p hsa-miR-6826-3p hsa-miR-567 hsa-miR-4790-3p hsa-miR-4797-5p hsa-miR-568 hsa-miR-544b hsa-miR-6822-5p hsa-miR-8060 hsa-miR-6825-5p hsa-miR-128-2-5p hsa-miR-548bb-5p hsa-miR-8064 hsa-miR-8076 hsa-miR-1226-3p hsa-miR-6828-5p
hsa-miR-548ay-3p hsa-miR-12127 hsa-miR-425-3p hsa-miR-5002-5p hsa-miR-7110-3p hsa-miR-138-1-3p hsa-miR-6529-5p hsa-miR-570-5p hsa-miR-4270 hsa-miR-3136-3p hsa-miR-6823-3p hsa-miR-4272 hsa-miR-4795-5p hsa-miR-6872-3p

microRNA set: Chromosome 3
